# abdominal obesity-metabolic syndrome 3

Organism: Homo sapiens
Source: Alliance of Genome Resources disease annotations
Evidence codes: IAGP association of genotype and phenotype

An abdominal obesity-metabolic syndrome that has material basis in heterozygous mutation in the DYRK1B gene on chromosome 19q13.

Associated genes (1):
- DYRK1B (dual specificity tyrosine phosphorylation regulated kinase 1B): implicated, IAGP

Identifier: DOID:0060612
Synonyms: AOMS3; central obesity, type 2 diabetes, hypertension, and early-onset coronary artery disease; DYRK1B-related condition
Parent terms: is a abdominal obesity-metabolic syndrome
